Organism: Mus musculus
Source: Alliance of Genome Resources disease annotations
Evidence codes: IEA electronic annotation; TAS traceable author statement

Associated genes (1):
- Whrn (whirlin): implicated, TAS (Whrn<tm1Tili>) PMID:20502675 | implicated via orthology, IEA based on WHRN (Hsa)

Disease: Usher syndrome type 2D
An Usher syndrome type 2 that has material basis in by homozygous or compound heterozygous mutation in the WHRN gene on chromosome 9q32.
Identifier: DOID:0110840
Synonyms: USH2D; Usher syndrome, type IID; WHRN-RELATED DISORDERS
Parent terms: is a Usher syndrome type 2
